M.v
Caenorhabditis elegans, WormBase anatomy annotations

post-embryonic cell of pedigree M.v

Identifier: WBbt:0007177
Parent terms: is a post-embryonic cell

Genes expressed here (5):
- let-60 (Ras protein let-60): WBPaper00003049
- fozi-1 (Formin-homology and zinc finger domains protein 1): WBPaper00028855
- mls-2 (Homeobox protein mls-2): WBPaper00026712
- inx-3 (Innexin-3): WBPaper00005835
- hlh-8 (Twist-related protein): WBPaper00003174
